MP_DECREASED_FEMUR_COMPACT_BONE_THICKNESS
Mus musculus, MSigDB 2026.2.Mm, Mammalian Phenotype Ontology

reduced width of the superficial layer of compact bone at the midpoint of the femur

Exact source: MP:0013624

Members (17):
Bmncr, Clec11a, Sfrp4, Snx10, Tent5a, Arhgap1, Kl, Pls3, Pax8, Ebf2, Ibsp, Ppib, Fgfr3, Tshr, Notch2, Slc24a3, Dnmt3a
